Organism: Homo sapiens
Source: miEAA, NPInter mature

microRNAs (4):
hsa-miR-129-5p hsa-miR-1298-5p hsa-miR-4782-5p hsa-miR-543

microRNA set: RP11-98D18.15
